FERD3L (Fer3 like bHLH transcription factor)
Homo sapiens, ChEA3 tissue library, prostate

Content: genes co-expressed with the factor in samples of this tissue

Co-expressed genes (300):
RP11-89M20.1, TRBV6-4, DEFT1P2, CTD-2367A17.1, RP11-554D15.2, MYL1, ACTA1, TNNC1, TRBJ2-2, TRBV7-4, RP11-96A1.4, RP11-134G8.2, PPDPFL, HJV, TRBJ2-2P, PF4V1, AF228730.8, TRBV6-1, ASB10, RP1-229K20.5, TRBV6-6, TRBV21-1, TRBV4-3, OR6N1, HIGD1AP11,
TMEM244, HSPB3, LMOD2, RP11-513O17.1, TRBV7-3, OR10AC1, KLHL41, RP11-210H10__A.1, OR5K2, TRBJ2-6, APOBEC2, PPP1R3A, MYOZ2, VGLL2, NOX3, LINC03043, ARMH2, MTCO2P33, RTP2, RP11-114M5.3, SMYD1, DGAT2L7P, TRBV4-1, TRBV11-1, KLHL40,
GS1-388B5.1, AC008427.2, OR6K4P, RPL32P9, XIRP2, MYL3, TRBV5-1, ZSWIM2, RP3-391O22.1, AC018735.1, TRIM60P17, AKR1D1P1, CLEC2L, MIX23P1, RP11-451G4.2, CASQ1, DCANP1, TNNI1, TBXT, GLULP5, PPP1R17, NCF1B, GSTA6P, TRBV3-1, ANKRD23,
AC073850.6, SLC35D3, AC080125.1, CTD-2186M15.1, RP11-402J7.2, KRT8P13, LINC00265-2P, TRDN, RP11-815N9.2, HAUS1P1, TINAG, MYOT, AF224669.3, LHX8, RP11-541H12.1, C6orf58, MUSTN1, DUSP26, RP11-766F14.2, ABHD17AP3, SMCO1, CACNA1S, CHRNA6, TRBV29-1, BP-2171C21.5,
CD200R1L, SOFU1, TRBV30, CAV3, DCDC2C, AL121578.7, LY6G6F, RP11-329A14.1, TREML1, HNRNPA1P21, RP11-611L7.2, CNN2P9, PAX3, AL672296.1, NCR3, ABC7-481722F1.1, TREML4, GIMAP1-GIMAP5, YIPF7, LTA, PPBP, H4C12, MED28P8, CCR8, RP11-1081K18.1,
TRIM55, PRKAG3, PTCRA, RP5-966M1.4, RPS26P3, NCF1, YBX1P4, ACTN2, ACTBP8, TREM1, TRBV19, RP11-59O2.1, NAT8, AC019206.1, FBXO40, LTB, RP11-528A10.1, LRRC53, ALG1L13P, MYOM2, ANK1, CKMT2, KLF14, MYOC, AK3P3,
KLHL31, TMEM151B, TXLNB, TACR3, WI2-1896O14.1, HHATL, FABP3, GYPA, PF4, AC096582.9, TMOD4, GPR15, TRIM15, LRIT3, YWHAEP5, TNFRSF10C, TRIM54, RP3-525L6.2, RP4-814D15.2, GYPC, GPR25, PXT1, SPTA1, SPHAR, DMTN,
RPL21P44, FAM162B, TRBV20-1, RPSAP15, MUC22, BHLHE22, HSPA8P15, ASB5, IL4, NCF1C, FKBP6, INTS4P2, TRIM10, TMCC2, RP11-116B13.1, CXCR2, LY6G6D, AC055733.1, VNN2, XIRP1, TAFA1, TIMP4, MEIKIN, LMX1A, RP1-179N16.3,
RP11-652G5.2, RP11-460N20.7, LST1, LRRC3B, RBBP4P3, ITLN1, RHAG, RNF133, RP11-427P5.3, CXCR1, CLCN1, THEMIS, PLN, MTLN, GAPDHP42, EIF4EBP1P1, TUBB8P7, TAGAP, ARPP21, HK3, LY75-CD302, GPSM3, CTC-224D3.1, CICP3, TRBV6-5,
PGAM2, CLEC3B, CALCR, HMGCLL1, SPHKAP, PAQR9, S100A1, CETN4P, SELL, MEOX2, MYOZ3, CMYA5, KCTD8, P2RY13, DOK2, NT5DC4, TREML3P, STX11, RP4-756H11.5, SNCA, RP3-347M6.1, DEFA8P, KCNH7, TSPO2, IP6K3,
RP11-83M16.3, FCGR3B, RP11-379K17.5, RP11-411B10.4, MGAM, PROK2, DOK3, RP11-252I14.2, RP11-678L1.1, RP1-179P9.3, LEP, C5orf58, NCF2, CCL26, AOAH, RP11-532F6.2, AC008592.3, TRAT1, OTOF, STRADB, RP1-131F15.2, PCARE, HSPB7, WBP1LP2, PLEK,
RIIAD1, RP1-302G2.5, NKAIN2, CD36, MYO1G, CD48, AC104058.1, CASQ2, PEBP4, SLC25A4, RP11-251G23.2, SPMIP2, BNIP3P11, GIMAP7, IGHVII-44-3, GCA, SKP1P1, RP11-365F18.1, UGT1A9, LRRC39, SLC25A37, PLSCR2, RXRG, CLIC5, AC019050.1
